gonadotropin-releasing hormone receptor activity (GO:0004968)
Mus musculus, miEAA, GO Annotations indirect mature

microRNAs (1):
mmu-miR-34b-5p
